mitochondrial trifunctional protein deficiency 2
Xenopus tropicalis, Alliance of Genome Resources disease annotations

A mitochondrial trifunctional protein deficiency that has material basis in homozygous or compound heterozygous mutation in the HADHB gene the beta subunit of the mitochondrial trifunctional protein, on chromosome 2p23.3.

Identifier: DOID:0060999
Synonyms: MTPD2; trifunctional protein deficiency, type 2
Parent terms: is a mitochondrial trifunctional protein deficiency
Evidence codes: IEA electronic annotation

Associated genes (1):
- hadhb (hydroxyacyl-CoA dehydrogenase trifunctional multienzyme complex subunit beta): implicated via orthology, IEA based on HADHB (Hsa)
